Organism: Caenorhabditis elegans
Source: Gene Ontology annotations
Aspect: molecular function
Evidence codes: IBA biological aspect of ancestor; IEA electronic annotation; ISS sequence or structural similarity

Genes annotated directly (1):
- hars-1: enables, IEA; IBA; ISS PMID:21464306

GO term: histidine-tRNA ligase activity
Catalysis of the reaction: ATP + L-histidine + tRNA(His) = AMP + diphosphate + L-histidyl-tRNA(His).
Identifier: GO:0004821
Synonyms: histidyl-tRNA synthetase activity
Parent terms: is a aminoacyl-tRNA ligase activity
